GO term: protein linear deubiquitination
Species: Mus musculus
Database: Gene Ontology annotations
Description: A protein deubiquitination process in which a linear polymer of ubiquitin, formed by the amino-terminal methionine (M1) of one ubiquitin molecule and by the carboxy-terminal glycine (G76) of the next, is removed from a protein.
Identifier: GO:1990108
Parent terms: is a protein deubiquitination
Aspect: biological process
Evidence codes: IBA biological aspect of ancestor; IDA direct assay; IEA electronic annotation; IMP mutant phenotype; ISO sequence orthology; ISS sequence or structural similarity

Genes annotated directly (4):
- Spata2 (spermatogenesis associated 2): involved in, IMP PMID:28701375; IEA; ISO
- Otulin (OTU deubiquitinase with linear linkage specificity): involved in, IDA PMID:23708998; IDA PMID:27523608; IDA PMID:29950720; IEA; 2 more
- Otulinl (OTU deubiquitinase with linear linkage specificity like): involved in, ISS
- Cyld (CYLD lysine 63 deubiquitinase): involved in, IDA PMID:28701375; ISO
